HMDB Metabolites of Enzymes
Organism: Homo sapiens
Source: Harmonizome
Biomolecular interactions between metabolites and proteins, such as processing enzymes, curated from literature

Letrozole: CYP19A1, CYP2A6, CYP3A4
  A triazole that has formula C17H11N5. (Chemical Entities of Biological Interest Ontology, CHEBI_6413)
(R)-3-Hydroxy-Octadecanoic acid: FASN
Atazanavir: ABCB1, ABCC1, CYP2C9, CYP3A4
Cefadroxil: SLC15A1, SLC15A2, SLC22A5, SLC22A6
  A cephalosporin bearing methyl and (2R)-2-amino-2-(4-hydroxyphenyl)acetamido groups at positions 3 and 7, respectively, of the cephem skeleton. (Chemical Entities of Biological Interest Ontology, CHEBI_3479)
Dipivefrin: ADRA1A, ADRA2A, ADRB2, BCHE
  The dipivalate ester of (+-)-epinephrine (racepinephrine). A pro-drug of epinephrine, the hydrochloride is used topically as eye drops to reduce intra-ocular pressure in the treatment of open-angle glaucoma or ocular hypertension. (Chemical Entities of Biological Interest Ontology, CHEBI_4646)
Milrinone: PDE3A
  A member of the class of bipyridines that is 2-pyridone which is substituted at positions 3, 5, and 6 by cyano, pyrid-4-yl, and methyl groups, respectively. It is used (particularly intravenously, as the lactate) for the short-term management of severe heart failure. (Chemical Entities of Biological Interest Ontology, CHEBI_50693)
Tryptamine: AANAT, DDC, INMT, MAOA, MAOB
  An aminoalkylindole consisting of indole having a 2-aminoethyl group at the 3-position. (Chemical Entities of Biological Interest Ontology, CHEBI_16765)
Rocuronium: CHRM2, CHRNA2, HTR3A, SLC22A1, SLCO1A2
  A 5alpha-androstane compound having 3alpha-hydroxy-, 17beta-acetoxy-, 2beta-morpholino- and 16beta-N-allyllyrrolidinium substituents. (Chemical Entities of Biological Interest Ontology, CHEBI_8884)
D-Ornithine: DAO
  The D-enantiomer of ornithine. It is an intermediate metabolite produced in the urea cycle. (Chemical Entities of Biological Interest Ontology, CHEBI_16176)
3-Hydroxy-N6,N6,N6-trimethyl-L-lysine: TMLHE
  The 3-hydroxy derivative of N(6),N(6),N(6)-trimethyl-L-lysine (Chemical Entities of Biological Interest Ontology, CHEBI_15786)
Mannitol: ABCB1
  A hexitol produced by a variety of organisms including bacteria, fungi, lichens and plants. (Chemical Entities of Biological Interest Ontology, CHEBI_29864)
Mebendazole: ABCB1, CYP1A1, CYP3A4, TUBA1A, TUBB4B
  A carbamate ester that is methyl 1H-benzimidazol-2-ylcarbamate substituted by a benzoyl group at position 5. (Chemical Entities of Biological Interest Ontology, CHEBI_6704)
Agmatine: AGMAT, SLC22A15
  A primary amino compound that has formula C5H14N4. (Chemical Entities of Biological Interest Ontology, CHEBI_17431)
Tamibarotene: RARA, RARB
  A tetralin that has formula C22H25NO3. (Chemical Entities of Biological Interest Ontology, CHEBI_32181)
Melanin: OCA2, TYRP1
Trovafloxacin: TOP2A
Cephalosporin C: DAO
  A cephalosporin antibiotic carrying a 3-acetoxymethyl substituent and a 6-oxo-N(6)-L-lysino group at position 7. (Chemical Entities of Biological Interest Ontology, CHEBI_15776)
Leukotriene A4: ALOX5, LTA4H, LTC4S
  A leukotriene that is the (5S,6S)-epoxy derivative of (7E,9E,11Z,14Z)-icosa-7,9,11,14-tetraenoic acid. (Chemical Entities of Biological Interest Ontology, CHEBI_15651)
Naratriptan: HTR1A, HTR1B, HTR1D, HTR1F, MAOA
  A heteroarylpiperidine that has formula C17H25N3O2S. (Chemical Entities of Biological Interest Ontology, CHEBI_7478)
CDP-DG(16:0/20:4(5Z,8Z,11Z,14Z)): CDIPT, CDS1, CDS2, PGS1
Medroxyprogesterone: CYP11A1, CYP3A4, ESR1, PGR
  A 3-oxo Delta(4)-steroid that is pregn-4-ene-3,20-dione substituted by an alpha-hydroxy group at position 17 and a methyl group at position 6. (Chemical Entities of Biological Interest Ontology, CHEBI_6715)
Oxiconazole: CYP2C19, CYP3A4
Hydrochlorothiazide: CA1, CA2, CA4, KCNMA1, SLC12A3
Ceftriaxone: GLUL, SLC15A1, SLC15A2, SLC22A11, SLC22A6
  A cephalosporin compound having 2-(2-amino-1,3-thiazol-4-yl)-2-(methoxyimino)acetylamino and [(2-methyl-5,6-dioxo-1,2,5,6-tetrahydro-1,2,4-triazin-3-yl)sulfanyl]methyl side-groups. (Chemical Entities of Biological Interest Ontology, CHEBI_29007)
CL(22:6(4Z,7Z,10Z,13Z,16Z,19Z)/20:3(8Z,11Z,14Z)/18:2(9Z,12Z)/18:1(11Z)): APOH, CRLS1, LCLAT1
Prednisolone: ABCB1, CYP2A6, CYP3A4, SLCO1A2
  A glucocorticoid that is prednisone in which the oxo group at position 11 has been reduced to the corresponding beta-hydroxy group. It is a drug metabolite of prednisone. (Chemical Entities of Biological Interest Ontology, CHEBI_8378)
(2R)-2-Hydroxy-2-methylbutanenitrile: GBA3
  The (2R)-enantiomer of 2-hydroxy-2-methylbutanenitrile. (Chemical Entities of Biological Interest Ontology, CHEBI_60908)
Amsacrine: ABCB1, CYP2D6, KCNH2, TOP2A
Picrotoxin: CYP1A1, GABRA1, GABRR1, GLRA2, GLRA3, GLUL
N-Sulfo-D-glucosamine: SGSH
  The N-sulfoglucosamine formed by sulfating the amino group of D-glucosamine. (Chemical Entities of Biological Interest Ontology, CHEBI_16702)
